Phenotype: abnormal cementocyte dendritic process morphology
Species: Mus musculus
Database: Mouse Genome Informatics, Mammalian Phenotype annotations of single-gene genotypes
Description: any structural anomaly of the long, slender cytoplasmic processes that extend from the cementocyte cell body, run along narrow canaliculi, and are linked to neighboring cementocytes processes via gap junctions; cementocytes harbor fewer dendritic processes than osteocytes
Identifier: MP:0030557
Synonyms: abnormal cementocyte cytoplasmic process morphology; abnormal cementocyte dendrite morphology; abnormal cementocyte process morphology
Parent terms: is a abnormal cementocyte morphology

Genes whose perturbation gives this phenotype (1):
- Dmp1 (dentin matrix protein 1): Dmp1<tm1Mis>/Dmp1<tm1Mis> PMID:18573980
